Dobutamine Action Pathway
Rattus norvegicus, PathWhiz, Enrichment Map gene sets

Identifier: PW000639
Note: members projected from human orthologs

Genes (39):
Atp1a4, Snta1, Kcnh2, Scn5a, Cacna1c, Adrb1, Kcne2, Atp2a2, Kcnj11, Prkaca, Atp1a3, Abcc8, Kcnj3, Abcc9, Atp1b3, Atp1b2, Kcnj8, Dlg1, Slc8a1, Kcna5, Kcnj2, Atp1a2, Tpm2, Atp1a1, Sntb1,
Hcn4, Kcnk1, Kcne1, Chrm2, Kcnj4, Kcnq1, Cacnb1, Kcnj5, Cacna1h, Atp1b1, Fxyd2, Kcnd3, Cacna2d2, Cacna1g
